retina homeostasis (GO:0001895)
Homo sapiens, miEAA, GO Annotations indirect mature

microRNAs (381):
hsa-miR-5006-5p, hsa-miR-100-5p, hsa-miR-6777-5p, hsa-miR-133a-3p, hsa-miR-93-5p, hsa-miR-3529-3p, hsa-miR-518e-5p, hsa-miR-3176, hsa-miR-6889-5p, hsa-miR-5186, hsa-miR-4743-3p, hsa-miR-520g-5p, hsa-miR-4282, hsa-miR-519b-5p, hsa-miR-4699-5p, hsa-miR-939-3p, hsa-miR-6740-3p, hsa-miR-548aa, hsa-miR-128-3p, hsa-miR-1303, hsa-miR-1247-3p, hsa-miR-132-3p, hsa-miR-6788-5p, hsa-miR-455-3p, hsa-miR-181a-5p,
hsa-miR-106b-5p, hsa-miR-326, hsa-miR-6729-5p, hsa-miR-3123, hsa-miR-3689c, hsa-miR-3180, hsa-miR-380-3p, hsa-miR-621, hsa-miR-206, hsa-miR-1225-3p, hsa-miR-4486, hsa-miR-139-3p, hsa-miR-5590-3p, hsa-miR-4464, hsa-miR-324-5p, hsa-miR-33a-5p, hsa-miR-644a, hsa-miR-4804-3p, hsa-miR-6792-5p, hsa-miR-510-5p, hsa-miR-3612, hsa-miR-3121-5p, hsa-miR-6511a-5p, hsa-miR-7-1-3p, hsa-miR-99b-5p,
hsa-miR-7152-3p, hsa-miR-548ap-3p, hsa-miR-4793-3p, hsa-miR-92a-3p, hsa-miR-1260a, hsa-miR-485-5p, hsa-miR-4260, hsa-miR-1295a, hsa-miR-191-3p, hsa-miR-888-5p, hsa-miR-6803-5p, hsa-miR-6782-3p, hsa-miR-6848-3p, hsa-miR-6780a-5p, hsa-miR-6817-3p, hsa-miR-6877-3p, hsa-miR-3196, hsa-miR-5195-3p, hsa-miR-377-5p, hsa-miR-4713-5p, hsa-miR-4537, hsa-miR-4779, hsa-miR-10b-5p, hsa-miR-182-3p, hsa-miR-329-5p,
hsa-miR-6799-5p, hsa-miR-6851-5p, hsa-miR-124-3p, hsa-miR-7-2-3p, hsa-miR-6849-3p, hsa-miR-3972, hsa-miR-5698, hsa-miR-222-3p, hsa-miR-1227-3p, hsa-miR-4728-5p, hsa-miR-214-3p, hsa-miR-155-5p, hsa-miR-4768-5p, hsa-miR-149-5p, hsa-miR-99b-3p, hsa-miR-4649-5p, hsa-miR-766-3p, hsa-miR-6751-5p, hsa-miR-4665-5p, hsa-miR-3118, hsa-miR-524-3p, hsa-miR-583, hsa-miR-16-5p, hsa-miR-4706, hsa-miR-3178,
hsa-miR-1976, hsa-miR-4755-3p, hsa-miR-532-3p, hsa-miR-642a-5p, hsa-miR-6845-3p, hsa-miR-197-3p, hsa-miR-5694, hsa-miR-3680-3p, hsa-miR-4691-5p, hsa-miR-383-3p, hsa-miR-7106-5p, hsa-miR-4749-5p, hsa-miR-195-3p, hsa-miR-502-3p, hsa-miR-412-3p, hsa-miR-520h, hsa-miR-6870-5p, hsa-miR-6720-5p, hsa-miR-372-5p, hsa-miR-6880-5p, hsa-miR-6507-5p, hsa-miR-935, hsa-miR-493-3p, hsa-miR-548h-3p, hsa-miR-1200,
hsa-miR-539-5p, hsa-miR-340-5p, hsa-miR-1910-3p, hsa-miR-450b-5p, hsa-miR-6738-3p, hsa-miR-106a-3p, hsa-miR-4688, hsa-miR-5787, hsa-miR-328-5p, hsa-miR-1180-3p, hsa-miR-432-5p, hsa-miR-3650, hsa-miR-125b-5p, hsa-miR-6833-3p, hsa-miR-196a-5p, hsa-miR-3620-3p, hsa-miR-6785-5p, hsa-miR-33b-5p, hsa-miR-4802-3p, hsa-miR-335-5p, hsa-miR-9-5p, hsa-miR-432-3p, hsa-miR-3913-5p, hsa-miR-6727-3p, hsa-miR-106a-5p,
hsa-miR-7-5p, hsa-miR-652-3p, hsa-miR-4525, hsa-miR-519d-3p, hsa-miR-568, hsa-miR-4263, hsa-let-7b-5p, hsa-miR-493-5p, hsa-miR-6779-5p, hsa-miR-518d-5p, hsa-miR-518f-5p, hsa-miR-506-3p, hsa-miR-4485-5p, hsa-miR-744-5p, hsa-miR-597-3p, hsa-miR-488-5p, hsa-miR-520g-3p, hsa-miR-3609, hsa-miR-6747-3p, hsa-miR-616-5p, hsa-miR-3122, hsa-miR-3912-3p, hsa-miR-361-5p, hsa-miR-3663-5p, hsa-miR-4289,
hsa-miR-6837-3p, hsa-miR-522-5p, hsa-miR-3613-3p, hsa-miR-526b-3p, hsa-miR-491-3p, hsa-miR-1827, hsa-miR-4723-5p, hsa-miR-331-3p, hsa-miR-548z, hsa-miR-4316, hsa-miR-6134, hsa-miR-23b-3p, hsa-miR-3611, hsa-miR-3937, hsa-miR-6884-5p, hsa-let-7c-5p, hsa-miR-4796-3p, hsa-miR-519a-5p, hsa-miR-942-5p, hsa-miR-4279, hsa-miR-145-5p, hsa-miR-548ah-5p, hsa-miR-6885-5p, hsa-miR-6499-3p, hsa-miR-216a-5p,
hsa-miR-6867-5p, hsa-miR-507, hsa-miR-3689d, hsa-miR-30b-3p, hsa-miR-548t-3p, hsa-miR-4778-5p, hsa-miR-6808-5p, hsa-miR-6507-3p, hsa-miR-7110-3p, hsa-miR-4670-3p, hsa-miR-523-5p, hsa-let-7i-3p, hsa-miR-6772-5p, hsa-miR-6792-3p, hsa-miR-6512-3p, hsa-miR-6893-5p, hsa-miR-2277-5p, hsa-miR-548l, hsa-miR-1-3p, hsa-miR-605-5p, hsa-miR-3973, hsa-miR-520c-5p, hsa-miR-1226-3p, hsa-miR-769-3p, hsa-miR-877-3p,
hsa-miR-3180-3p, hsa-miR-7854-3p, hsa-miR-519c-5p, hsa-miR-450a-1-3p, hsa-miR-492, hsa-miR-371a-5p, hsa-miR-517-5p, hsa-miR-6883-5p, hsa-miR-650, hsa-miR-4524a-3p, hsa-miR-208b-5p, hsa-miR-19a-3p, hsa-miR-149-3p, hsa-miR-4252, hsa-miR-371b-5p, hsa-miR-382-5p, hsa-miR-342-3p, hsa-miR-192-3p, hsa-miR-6510-3p, hsa-miR-6873-3p, hsa-miR-6516-5p, hsa-miR-3133, hsa-miR-501-3p, hsa-miR-526a-5p, hsa-miR-6749-3p,
hsa-miR-6089, hsa-miR-96-3p, hsa-miR-150-5p, hsa-miR-375-3p, hsa-let-7a-5p, hsa-miR-3975, hsa-miR-873-3p, hsa-miR-4324, hsa-miR-3689b-3p, hsa-miR-7158-3p, hsa-miR-4698, hsa-miR-4281, hsa-miR-6079, hsa-miR-1236-3p, hsa-miR-3658, hsa-miR-6892-3p, hsa-miR-122-3p, hsa-miR-362-3p, hsa-miR-548n, hsa-miR-26b-5p, hsa-miR-5572, hsa-miR-1275, hsa-miR-208a-5p, hsa-miR-30c-1-3p, hsa-miR-8063,
hsa-miR-4719, hsa-miR-6843-3p, hsa-miR-765, hsa-miR-1260b, hsa-miR-589-3p, hsa-miR-4477a, hsa-miR-20b-5p, hsa-miR-5010-5p, hsa-miR-6870-3p, hsa-miR-4748, hsa-miR-4705, hsa-miR-127-5p, hsa-miR-376c-3p, hsa-miR-5681a, hsa-miR-32-5p, hsa-miR-34a-5p, hsa-miR-6819-3p, hsa-miR-548bb-3p, hsa-miR-3188, hsa-miR-4495, hsa-miR-373-5p, hsa-miR-940, hsa-miR-6816-5p, hsa-miR-6728-3p, hsa-miR-8485,
hsa-miR-508-5p, hsa-miR-7847-3p, hsa-miR-3191-5p, hsa-miR-377-3p, hsa-miR-548ac, hsa-miR-661, hsa-miR-6778-3p, hsa-miR-221-3p, hsa-miR-595, hsa-miR-504-5p, hsa-miR-5702, hsa-miR-6825-5p, hsa-miR-6809-3p, hsa-miR-6872-3p, hsa-miR-7109-5p, hsa-miR-193b-3p, hsa-miR-887-5p, hsa-miR-2276-5p, hsa-miR-3941, hsa-miR-329-3p, hsa-miR-186-5p, hsa-miR-6876-3p, hsa-miR-320a-3p, hsa-miR-4328, hsa-miR-544a,
hsa-miR-4284, hsa-miR-557, hsa-miR-2113, hsa-miR-4680-5p, hsa-miR-1307-3p, hsa-miR-218-5p, hsa-miR-1281, hsa-miR-2467-3p, hsa-miR-6513-5p, hsa-miR-134-5p, hsa-miR-142-5p, hsa-miR-4722-3p, hsa-miR-1202, hsa-miR-483-3p, hsa-miR-19b-3p, hsa-miR-20a-5p, hsa-miR-450a-2-3p, hsa-miR-525-3p, hsa-miR-626, hsa-miR-3664-5p, hsa-miR-382-3p, hsa-miR-6754-3p, hsa-miR-411-3p, hsa-miR-603, hsa-miR-1273h-5p,
hsa-miR-379-3p, hsa-miR-2467-5p, hsa-miR-378a-3p, hsa-miR-18a-3p, hsa-miR-203b-3p, hsa-miR-6086, hsa-miR-93-3p, hsa-miR-937-5p, hsa-miR-7703, hsa-miR-484, hsa-miR-423-5p, hsa-miR-152-5p, hsa-miR-4668-5p, hsa-miR-24-3p, hsa-miR-4743-5p, hsa-miR-544b, hsa-miR-877-5p, hsa-miR-4776-3p, hsa-miR-5010-3p, hsa-miR-6743-5p, hsa-miR-548d-3p, hsa-miR-16-2-3p, hsa-miR-1224-3p, hsa-miR-17-5p, hsa-miR-2116-3p,
hsa-miR-3194-5p, hsa-miR-7111-5p, hsa-miR-10a-5p, hsa-miR-3689a-3p, hsa-miR-30c-2-3p, hsa-miR-3925-5p
